# bare lymphocyte syndrome

Organism: Homo sapiens
Source: Enrichr library OMIM Expanded
Set type: genes associated with a disease
Resource: http://www.omim.org/downloads

Genes (83):
ADCY1 ADCY2 ADCY5 ADORA2A ADRB2 AHR AIP AKAP13 APC ARHGEF4 ARNT AXIN2 BUB1 CAV1 CAV3 CCND1 CDK1 CDX2 CEBPA CGA CREB1 CREBBP CRHR1 CSNK2A1 CSNK2A2
CTBP1 CTNNB1 CXCR2 DRD1 DRD2 EGFR EP300 FOS FUS GIPC1 GNAI2 GNAQ GNAS GTF2B HDAC2 HMGA2 HNF1A HNF1B HNF4A HSP90AA1 IGF1R IQGAP1 JAK1 JAK2 KPNA2
LHB LHCGR MEN1 NCOR2 NFKB1 NHERF1 NR2F1 OPRD1 PIK3R1 PLAG1 POU2F1 PPARA PPP2CA PRKACA PTGIR PTK2 PTPN13 PTPRK PTPRU RELA RFX5 RFXAP RGS18 SMAD1 STAT3
TAP1 TAP2 TAPBP TFAP2A THRA TSHB TSHR VIPR1
